# 2 iron, 2 sulfur cluster binding (GO:0051537)

Organism: Homo sapiens
Source: miEAA, GO Annotations indirect mature

microRNAs (355):
hsa-let-7a-5p, hsa-let-7b-5p, hsa-let-7c-5p, hsa-let-7d-5p, hsa-let-7e-5p, hsa-let-7f-5p, hsa-let-7g-5p, hsa-let-7i-5p, hsa-miR-100-5p, hsa-miR-101-5p, hsa-miR-103b, hsa-miR-105-5p, hsa-miR-106a-5p, hsa-miR-106b-5p, hsa-miR-1193, hsa-miR-122-5p, hsa-miR-1224-3p, hsa-miR-1233-5p, hsa-miR-124-3p, hsa-miR-1251-3p, hsa-miR-1252-3p, hsa-miR-1255b-2-3p, hsa-miR-125a-3p, hsa-miR-125b-5p, hsa-miR-1260a,
hsa-miR-1260b, hsa-miR-1267, hsa-miR-1270, hsa-miR-1271-3p, hsa-miR-1273h-5p, hsa-miR-1276, hsa-miR-128-3p, hsa-miR-1281, hsa-miR-1285-5p, hsa-miR-129-5p, hsa-miR-1304-3p, hsa-miR-1306-5p, hsa-miR-1307-3p, hsa-miR-134-5p, hsa-miR-139-5p, hsa-miR-141-5p, hsa-miR-143-5p, hsa-miR-145-5p, hsa-miR-147b-3p, hsa-miR-148b-5p, hsa-miR-149-3p, hsa-miR-150-5p, hsa-miR-155-5p, hsa-miR-17-5p, hsa-miR-181c-5p,
hsa-miR-182-5p, hsa-miR-1827, hsa-miR-185-5p, hsa-miR-186-3p, hsa-miR-187-5p, hsa-miR-188-3p, hsa-miR-18a-5p, hsa-miR-18b-5p, hsa-miR-1908-5p, hsa-miR-1914-5p, hsa-miR-193b-3p, hsa-miR-193b-5p, hsa-miR-194-3p, hsa-miR-197-5p, hsa-miR-199a-3p, hsa-miR-199b-3p, hsa-miR-202-3p, hsa-miR-203a-5p, hsa-miR-203b-3p, hsa-miR-2054, hsa-miR-20a-5p, hsa-miR-20b-5p, hsa-miR-21-5p, hsa-miR-210-3p, hsa-miR-2110,
hsa-miR-2114-5p, hsa-miR-212-5p, hsa-miR-214-5p, hsa-miR-221-3p, hsa-miR-222-3p, hsa-miR-222-5p, hsa-miR-24-3p, hsa-miR-2467-3p, hsa-miR-2681-5p, hsa-miR-2682-3p, hsa-miR-26b-5p, hsa-miR-299-3p, hsa-miR-302a-3p, hsa-miR-302b-3p, hsa-miR-302c-3p, hsa-miR-302d-3p, hsa-miR-302e, hsa-miR-3074-5p, hsa-miR-30a-3p, hsa-miR-30a-5p, hsa-miR-30b-3p, hsa-miR-30d-3p, hsa-miR-30e-3p, hsa-miR-3116, hsa-miR-3118,
hsa-miR-3125, hsa-miR-3129-5p, hsa-miR-3132, hsa-miR-3135b, hsa-miR-3148, hsa-miR-3150a-3p, hsa-miR-3152-5p, hsa-miR-3153, hsa-miR-3156-3p, hsa-miR-3165, hsa-miR-3175, hsa-miR-3179, hsa-miR-3182, hsa-miR-3202, hsa-miR-329-3p, hsa-miR-342-5p, hsa-miR-3529-5p, hsa-miR-361-3p, hsa-miR-3612, hsa-miR-3613-3p, hsa-miR-362-3p, hsa-miR-3622b-5p, hsa-miR-3651, hsa-miR-3652, hsa-miR-3662,
hsa-miR-3663-5p, hsa-miR-3665, hsa-miR-367-5p, hsa-miR-3672, hsa-miR-3689a-3p, hsa-miR-3689b-3p, hsa-miR-3689c, hsa-miR-3689d, hsa-miR-369-3p, hsa-miR-370-5p, hsa-miR-372-3p, hsa-miR-373-3p, hsa-miR-374a-5p, hsa-miR-374b-5p, hsa-miR-378a-5p, hsa-miR-379-5p, hsa-miR-3916, hsa-miR-3927-3p, hsa-miR-3934-5p, hsa-miR-3941, hsa-miR-3942-5p, hsa-miR-411-5p, hsa-miR-4257, hsa-miR-4276, hsa-miR-4284,
hsa-miR-4306, hsa-miR-4307, hsa-miR-4311, hsa-miR-4423-5p, hsa-miR-4430, hsa-miR-4437, hsa-miR-4450, hsa-miR-4451, hsa-miR-4458, hsa-miR-4476, hsa-miR-4500, hsa-miR-450a-2-3p, hsa-miR-450b-3p, hsa-miR-4521, hsa-miR-4524a-3p, hsa-miR-4533, hsa-miR-4536-5p, hsa-miR-4539, hsa-miR-455-3p, hsa-miR-4635, hsa-miR-4638-5p, hsa-miR-4639-3p, hsa-miR-4644, hsa-miR-4645-5p, hsa-miR-4651,
hsa-miR-4652-3p, hsa-miR-4662a-5p, hsa-miR-4664-5p, hsa-miR-4668-5p, hsa-miR-4673, hsa-miR-4674, hsa-miR-4680-5p, hsa-miR-4703-5p, hsa-miR-4711-5p, hsa-miR-4713-3p, hsa-miR-4715-3p, hsa-miR-4726-3p, hsa-miR-4727-5p, hsa-miR-4728-5p, hsa-miR-4731-3p, hsa-miR-4731-5p, hsa-miR-4735-3p, hsa-miR-4736, hsa-miR-4738-3p, hsa-miR-4740-3p, hsa-miR-4757-5p, hsa-miR-4769-3p, hsa-miR-4772-3p, hsa-miR-4774-3p, hsa-miR-4775,
hsa-miR-4795-5p, hsa-miR-4797-5p, hsa-miR-4801, hsa-miR-486-3p, hsa-miR-497-3p, hsa-miR-5000-5p, hsa-miR-5001-3p, hsa-miR-5002-3p, hsa-miR-5007-5p, hsa-miR-500b-3p, hsa-miR-504-3p, hsa-miR-505-5p, hsa-miR-506-3p, hsa-miR-512-3p, hsa-miR-513a-5p, hsa-miR-5192, hsa-miR-5193, hsa-miR-519d-3p, hsa-miR-519d-5p, hsa-miR-520a-3p, hsa-miR-520a-5p, hsa-miR-520b-3p, hsa-miR-520c-3p, hsa-miR-520d-3p, hsa-miR-520e-3p,
hsa-miR-520g-3p, hsa-miR-520h, hsa-miR-522-3p, hsa-miR-525-5p, hsa-miR-526b-3p, hsa-miR-545-5p, hsa-miR-548ae-3p, hsa-miR-548ah-3p, hsa-miR-548aj-3p, hsa-miR-548am-3p, hsa-miR-548aq-3p, hsa-miR-548c-3p, hsa-miR-548j-3p, hsa-miR-548v, hsa-miR-548x-3p, hsa-miR-550a-3-5p, hsa-miR-550a-5p, hsa-miR-5589-5p, hsa-miR-559, hsa-miR-5692b, hsa-miR-5692c, hsa-miR-5693, hsa-miR-5698, hsa-miR-577, hsa-miR-583,
hsa-miR-589-5p, hsa-miR-603, hsa-miR-606, hsa-miR-608, hsa-miR-6082, hsa-miR-6131, hsa-miR-6134, hsa-miR-619-5p, hsa-miR-620, hsa-miR-624-3p, hsa-miR-638, hsa-miR-640, hsa-miR-6499-3p, hsa-miR-650, hsa-miR-6501-5p, hsa-miR-6506-5p, hsa-miR-651-5p, hsa-miR-6514-3p, hsa-miR-6515-3p, hsa-miR-6516-5p, hsa-miR-658, hsa-miR-660-3p, hsa-miR-661, hsa-miR-662, hsa-miR-663a,
hsa-miR-6731-5p, hsa-miR-6733-5p, hsa-miR-6737-5p, hsa-miR-6738-3p, hsa-miR-6739-5p, hsa-miR-6741-3p, hsa-miR-6742-5p, hsa-miR-6744-3p, hsa-miR-6747-5p, hsa-miR-6763-5p, hsa-miR-6778-3p, hsa-miR-6778-5p, hsa-miR-6779-5p, hsa-miR-6780a-5p, hsa-miR-6781-3p, hsa-miR-6785-5p, hsa-miR-6787-5p, hsa-miR-6790-3p, hsa-miR-6791-3p, hsa-miR-6794-3p, hsa-miR-6799-5p, hsa-miR-6804-3p, hsa-miR-6805-5p, hsa-miR-6808-5p, hsa-miR-6810-5p,
hsa-miR-6811-3p, hsa-miR-6812-5p, hsa-miR-6813-3p, hsa-miR-6815-3p, hsa-miR-6817-5p, hsa-miR-6819-5p, hsa-miR-6821-3p, hsa-miR-6826-5p, hsa-miR-6829-3p, hsa-miR-6831-5p, hsa-miR-6835-5p, hsa-miR-6847-5p, hsa-miR-6851-5p, hsa-miR-6857-5p, hsa-miR-6859-5p, hsa-miR-6864-3p, hsa-miR-6866-5p, hsa-miR-6867-5p, hsa-miR-6874-3p, hsa-miR-6876-5p, hsa-miR-6878-3p, hsa-miR-6881-3p, hsa-miR-6883-5p, hsa-miR-6890-3p, hsa-miR-6893-5p,
hsa-miR-6894-3p, hsa-miR-7106-5p, hsa-miR-7112-3p, hsa-miR-7152-5p, hsa-miR-7153-3p, hsa-miR-7158-3p, hsa-miR-744-3p, hsa-miR-764, hsa-miR-765, hsa-miR-769-3p, hsa-miR-7705, hsa-miR-7853-5p, hsa-miR-7854-3p, hsa-miR-8055, hsa-miR-8056, hsa-miR-8057, hsa-miR-8066, hsa-miR-8085, hsa-miR-8485, hsa-miR-877-3p, hsa-miR-888-5p, hsa-miR-891a-3p, hsa-miR-92a-1-5p, hsa-miR-92a-3p, hsa-miR-92b-3p,
hsa-miR-93-5p, hsa-miR-935, hsa-miR-936, hsa-miR-940, hsa-miR-98-5p
